# positive regulation of cell division

Organism: Rattus norvegicus
Source: Gene Ontology annotations
Aspect: biological process
Evidence codes: ISO sequence orthology; ISS sequence or structural similarity

Any process that activates or increases the frequency, rate or extent of cell division.

Genes annotated directly (3):
- Apc (APC regulator of WNT signaling pathway): acts upstream of or within, ISO
- Men1 (menin 1): acts upstream of or within, ISO
- Fgfr2 (fibroblast growth factor receptor 2): acts upstream of or within, ISO

Genes annotated directly: involved in, ISO (4):
Cspp1 Shh Nkx3-1 Tal1

Genes annotated directly: involved in, ISS; ISO (4):
- Htr2b (5-hydroxytryptamine receptor 2B)
- Hdgf (heparin binding growth factor)
- Sirt2 (sirtuin 2)
- Fgf1 (fibroblast growth factor 1)

Shown not to apply (1):
- Hdgf : involved in, ISO

Further genes annotated to more specific terms (43):
- Arf6 (ARF GTPase 6)
- Aurkb (aurora kinase B)
- Cdc14a (cell division cycle 14A)
- Cdc25b (cell division cycle 25B)
- Cdc42 (cell division cycle 42)
- Cdc6 (cell division cycle 6)
- Cenpv (centromere protein V)
- Chmp3 (charged multivesicular body protein 3)
- Cit (citron rho-interacting serine/threonine kinase)
- Cul3 (cullin 3)
- Cxcr5 (C-X-C motif chemokine receptor 5)
- Drd2 (dopamine receptor D2)
- Drd3 (dopamine receptor D3)
- Ect2 (epithelial cell transforming 2)
- Exoc7 (exocyst complex component 7)
- Gipc1 (GIPC PDZ domain containing family, member 1)
- Hoxc4 (homeo box C4)
- Igf1r (insulin-like growth factor 1 receptor)
- Kif14 (kinesin family member 14)
- Kif20b (kinesin family member 20B)
- Kif23 (kinesin family member 23)
- Kif3b (kinesin family member 3B)
- Lbh (LBH regulator of WNT signaling pathway)
- Map10 (microtubule-associated protein 10)
- Mrgprx2 (MAS related GPR family member X2)
- Nme4 (NME/NM23 nucleoside diphosphate kinase 4)
- Nup62 (nucleoporin 62)
- Opn1mw (opsin 1, medium wave sensitive)
- Or1a1b (olfactory receptor family 1 subfamily A member 1B)
- Pkn2 (protein kinase N2)
- Pkp4 (plakophilin 4)
- Poldip2 (DNA polymerase delta interacting protein 2)
- Prkce (protein kinase C, epsilon)
- Rab11a (RAB11a, member RAS oncogene family)
- Rab11fip3 (RAB11 family interacting protein 3)
- Racgap1 (Rac GTPase-activating protein 1)
- Rhoa (ras homolog family member A)
- Rxfp3 (relaxin family peptide receptor 3)
- Spast (spastin)
- Sstr5 (somatostatin receptor 5)
- Tas1r2 (taste 1 receptor member 2)
- Tas2r121 (taste receptor, type 2, member 121)
- Wnk1 (WNK lysine deficient protein kinase 1)

Identifier: GO:0051781
Synonyms: up regulation of cell division; up-regulation of cell division; upregulation of cell division
Parent terms: is a positive regulation of cellular process; is a regulation of cell division
Regulates: positively regulates cell division
Child terms with annotated genes: positive regulation of cytokinesis (42); positive regulation of asymmetric cell division (1); positive regulation of somatic stem cell division (1)
